Organism: Rattus norvegicus
Source: Gene Ontology annotations
Aspect: cellular component
Evidence codes: IEA electronic annotation; ISO sequence orthology

Genes annotated directly (1):
- Ccdc13 (coiled-coil domain containing 13): is active in, IEA; ISO

GO term: axonemal central pair
Part of the axoneme consisting of the inner two microtubule doublets of the 9+2 axoneme occurring in most motile cilia.
Identifier: GO:0097540
Synonyms: axonemal microtubule central pair; axoneme central pair; axoneme microtubule central pair
Parent terms: is a cellular anatomical structure; part of axonemal central apparatus
